tRNA-4-demethylwyosine synthase activity
Gallus gallus, Gene Ontology annotations

Catalysis of the reaction: pyruvate + S-adenosyl-L-methionine + N1-methylguanine37 in tRNAPhe = L-methionine + 5'-deoxyadenosine + carbon dioxide + H2O + 4-demethylwyosine37 in tRNAPhe.

Identifier: GO:0102521
Parent terms: is a oxo-acid-lyase activity; is a catalytic activity, acting on a tRNA
Aspect: molecular function
Evidence codes: IEA electronic annotation

Genes annotated directly (1):
- TYW1 (tRNA-yW synthesizing protein 1 homolog): enables, IEA
